response to cold (GO:0009409)
Arabidopsis thaliana, miEAA, GO Annotations indirect mature

microRNAs (3):
ath-miR156f-5p ath-miR396a-5p ath-miR396b-5p
